Organism: Aspergillus nidulans FGSC A4
Source: Gene Ontology annotations
Aspect: biological process
Evidence codes: IBA biological aspect of ancestor; IEA electronic annotation

Genes annotated directly (4):
- ANIA_00318 (plasma-membrane proton-efflux P-type ATPase): involved in, IBA
- ANIA_03223 (6-phosphofructo-1-kinase): involved in, IEA
- ANIA_04859 (H(+)-exporting P2-type ATPase pmaA): involved in, IBA
- ANIA_10804 (battenin family protein): involved in, IEA

Further genes annotated to more specific terms (11):
ANIA_00110, ANIA_01211, ANIA_02288, ANIA_03168, ANIA_04766, ANIA_05083, ANIA_05606, ANIA_06232, ANIA_06531, ANIA_07603, skpA

GO term: regulation of intracellular pH
Any process that modulates the internal pH of a cell, corresponding to a change in hydrogen ion concentration.
Identifier: GO:0051453
Synonyms: cell pH regulation; cellular hydrogen ion homeostasis; cellular pH regulation; pH regulation in cell; proton homeostasis; regulation of cell pH
Parent terms: is a regulation of pH; is a intracellular monoatomic cation homeostasis; is a regulation of biological quality
Child terms with annotated genes: intracellular pH reduction (12)
